triglyceride binding
Xenopus tropicalis, Gene Ontology annotations

Binding to a triester of glycerol.

Identifier: GO:0017129
Synonyms: triacylglycerol binding
Parent terms: is a lipid binding
Aspect: molecular function
Evidence codes: IBA biological aspect of ancestor; ISS sequence or structural similarity

Genes annotated directly (2):
- cetp (cholesteryl ester transfer protein): enables, IBA
- fitm2 (fat storage-inducing transmembrane protein 2): enables, ISS
